Gene set: Cerebellar Diseases
Species: Homo sapiens
Database: Enrichr library DisGeNET
Set type: genes associated with a disease
Resource: https://www.disgenet.org

Genes (41):
- ATP7A (ATPase copper transporting alpha)
- CACNA1A (calcium voltage-gated channel subunit alpha1 A)
- NKX1-1 (NK1 homeobox 1)
- ATM (ATM serine/threonine kinase)
- PLEKHG4 (pleckstrin homology and RhoGEF domain containing G4)
- PMM2 (phosphomannomutase 2)
- ZIC1 (Zic family zinc finger 1)
- ZNF423 (zinc finger protein 423)
- PRKCG (protein kinase C gamma)
- KIF1C (kinesin family member 1C)
- SCN10A (sodium voltage-gated channel alpha subunit 10)
- MAZ (MYC associated zinc finger protein)
- ATXN8OS (ATXN8 opposite strand lncRNA)
- CCL21 (C-C motif chemokine ligand 21)
- CASK (calcium/calmodulin dependent serine protein kinase)
- SGCE (sarcoglycan epsilon)
- ATXN3 (ataxin 3)
- ATCAY (ATCAY kinesin light chain interacting caytaxin)
- PTF1A (pancreas associated transcription factor 1a)
- GRM1 (glutamate metabotropic receptor 1)
- TPPP (tubulin polymerization promoting protein)
- AHI1 (Abelson helper integration site 1)
- PSEN1 (presenilin 1)
- TWNK (twinkle mtDNA helicase)
- FLNC (filamin C)
- PDYN (prodynorphin)
- ABCA8 (ATP binding cassette subfamily A member 8)
- IFNG (interferon gamma)
- CYP7B1 (cytochrome P450 family 7 subfamily B member 1)
- FMR1 (fragile X messenger ribonucleoprotein 1)
- PPP2R2B (protein phosphatase 2 regulatory subunit Bbeta)
- SIL1 (SIL1 nucleotide exchange factor)
- SPTBN2 (spectrin beta, non-erythrocytic 2)
- ATXN7 (ataxin 7)
- C9orf72 (C9orf72-SMCR8 complex subunit)
- RPGRIP1L (RPGRIP1 like)
- ZIC4 (Zic family zinc finger 4)
- NOS1 (nitric oxide synthase 1)
- TMEM240 (transmembrane protein 240)
- TINF2 (TERF1 interacting nuclear factor 2)
- KCNA1 (potassium voltage-gated channel subfamily A member 1)
